Organism: Xenopus tropicalis
Source: Gene Ontology annotations
Aspect: biological process
Evidence codes: IBA biological aspect of ancestor; IEA electronic annotation

Genes annotated directly (2):
- mavs (mitochondrial antiviral signaling protein): acts upstream of or within, IEA
- tlr3 (toll like receptor 3): acts upstream of or within, IEA

Genes annotated directly: involved in, IBA (5):
- hspd1 (heat shock protein family D (Hsp60) member 1)
- tlr7 (toll like receptor 7)
- LOC100495962 (toll-like receptor 8)
- tlr8 (toll like receptor 8)
- tlr9 (toll like receptor 9)

GO term: positive regulation of interleukin-6 production
Any process that activates or increases the frequency, rate, or extent of interleukin-6 production.
Identifier: GO:0032755
Synonyms: positive regulation of IL-6 production; up regulation of interleukin-6 production; up-regulation of interleukin-6 production; upregulation of interleukin-6 production
Parent terms: is a positive regulation of cytokine production; is a regulation of interleukin-6 production
Regulates: positively regulates interleukin-6 production
